Organism: Sus scrofa
Source: miEAA, miRBase Chromosomes precursor

microRNAs (1):
ssc-mir-30b

microRNA set: Chromosome UScaf3775
